# ADENOSINE

Organism: Homo sapiens
Source: DGIdb

Targets (11):
- ADORA1 (adenosine A1 receptor): agonist; ChEMBL, GuideToPharmacology
- SLC28A3 (solute carrier family 28 member 3): DTC
- SLC5A7 (solute carrier family 5 member 7): DTC
- ADORA2B (adenosine A2b receptor): agonist; ChEMBL, GuideToPharmacology, TTD
- PI4K2A (phosphatidylinositol 4-kinase type 2 alpha): inhibitor; GuideToPharmacology
- ADORA3 (adenosine A3 receptor): agonist; ChEMBL, GuideToPharmacology
- ADORA2A (adenosine A2a receptor): agonist; ChEMBL, GuideToPharmacology
- SLC28A2 (solute carrier family 28 member 2): DTC
- TRPM4 (transient receptor potential cation channel subfamily M member 4): blocker; GuideToPharmacology
- SLC28A1 (solute carrier family 28 member 1): DTC
- PI4K2B (phosphatidylinositol 4-kinase type 2 beta): inhibitor; GuideToPharmacology
